GOBP_GRANULOCYTE_CHEMOTAXIS
Homo sapiens, MSigDB 2026.2.Hs, GO biological process

granulocyte chemotaxis

Exact source: GO:0071621

Members (113):
CXADR BSG XCL1 S100A7 MIR223 CCR7 JAM3 SYK TREM1 GPR35 PPIB PF4 MOSPD2 CCL19 PIK3CA EDN1 ADGRE2 MPP1 DPP4 CSF1 CXCL9 SAA1 CXCL3 VEGFA S100A12
MCU C5AR1 MAPK1 CCL11 PDE4B CCL27 IL17RA THBS1 CCL26 IL17RC CCL1 EDN2 CCL5 CCL4L2 TIRAP THBS4 CCL25 PTK2 PIK3CD CXCL5 CCL2 CXCL17 CD300H CCL28 PIP5K1C
TGFB2 S100A9 TNFAIP6 SRP54 CCL8 GBF1 CXCL8 CCL3 SCG2 SLIT2 MDK PF4V1 MYO1F PPBP RARRES2 RAC1 CXCR1 CCL21 CCL13 TRPV4 PERP CCL22 MSTN PLA2G1B RAC2
CCL4 IL34 AKIRIN1 CXCR2 NCKAP1L CAMK1D CKLF ANXA1 CD74 MAPK3 TNFSF18 CCL7 BST1 CXCL13 CXCL6 CCL16 CXCL10 C5AR2 ITGB2 PPIA LGALS3 EDN3 CCL24 CMKLR1 JAML
C3AR1 PIK3CG C1QBP S100A8 DAPK2 RIPOR2 CX3CL1 S100A14 DNM1L DPEP1 CSF1R IL23A PIKFYVE
